Organism: Homo sapiens
Source: Harmonizome dataset DepMap CRISPR Gene Dependency
Set type: cell line
Association: gene-cell line associations by sensitivity of cell line to gene knockdown
Measurement: relative cell proliferation

Genes (215):
SIRT6, PHGDH, TASOR2, PSAT1, HMGCS2, LDHB, SMARCA2, OR5T1, POC5, NMUR2, ZMIZ2, SLC1A3, ZBTB1, OR52E2, CNOT8, SLC25A13, OR8H2, OR5D16, OR5D14, EIF2AK4, CEP85L, APEX2, OR5L2, GBP2, TRIP12,
OR6K3, PTBP2, FGFBP2, CREBBP, ZNF223, IL1B, UBQLNL, TXNDC17, G6PD, CXCL6, OR8U1, PTPN12, ERICH5, GLUL, NKTR, FABP1, PSME1, KIF19, OR5AP2, MCTS1, PROM1, OR52N4, CNDP2, NXN, TREM1,
RGS20, OR10W1, ASNS, MAP1S, LDAF1, OR5M9, TEX19, WDR47, GIMAP4, OR11H6, ZNF628, DLGAP5, OR6B3, LRRC74A, OR5D18, MPHOSPH8, DCAF4L1, WFDC5, ARFGEF1, EPHX4, TRAPPC13, CACNG5, TAF9B, CALCR, SVOPL,
LRIT3, CYP8B1, ZNF214, SRPK2, ZSWIM4, MUSTN1, TEX101, TRAPPC2L, ANTXRL, NNAT, TBC1D10B, FHOD1, GTF3C6, ASPHD1, EDC3, POC1B, EYA2, OR1J4, PPHLN1, COL21A1, NUDT10, ASH2L, GBP4, PLAAT3, REG1A,
TROAP, POC1A, WNT8A, OR13C9, OR52E6, RTN1, SLC16A3, OR5T3, ALS2CL, HS3ST4, ACMSD, RGSL1, FMNL3, OR5P2, SCN11A, OR52L1, TYRO3, TSPEAR, TRIT1, GOT2, PRKG1, LIG1, ECT2L, OR5T2, TMEM9,
KLHL22, NUDT2, WASHC2A, F10, STX17, NPTX1, CWH43, ROM1, FOXM1, MAN1C1, NSRP1, TMEM273, CDC25B, FBXO4, DCLK3, GFY, SGO2, PATL1, SLC39A14, CLDN4, ZDHHC20, LBP, SACK1B, ABCA8, DENND2D,
SLC22A9, NFAT5, KCNG1, SEZ6L2, CRABP2, MPEG1, OTUD5, SORBS2, ADAMTS20, PC, OR1L8, ARRB1, LRRC40, OR2T8, NGF, HEG1, ESR2, MDC1, MAPK14, DDAH2, OR8S1, OR2L2, ZNF589, WNT5A, FBXW10,
ZNF208, SCN4A, DOCK7, KRT27, CTXN3, SLC25A45, DEGS1, OR4S1, OR10T2, GUCA2A, SNTA1, MTF1, TPPP2, COL2A1, ZIC1, ZNF236, SLC16A7, TNNT2, NRXN1, CBX6, OTOS, PDK2, GREB1, CGNL1, CD1B,
ANP32D, POLR3D, OR4P4, B9D1, CCHCR1, DCP2, PCDH20, HSD17B12, TRMT6, VEZT, STX1B, RGPD4, DLEU7, TUT4, DEFB112

Gene list: RERFLCAI
Lung Squamous Cell Carcinoma cell line (Cancer Dependency Map)
Link: https://depmap.org/portal/cell_line/ACH-000261
